Organism: Homo sapiens
Source: DSigDB
Evidence: text mining of abstracts

Genes named with it (2):
- AKR1B1 (aldo-keto reductase family 1 member B): PMID 22877652, 20890304, 18440837, 19902465, 23369005, 21167691
- GCK (glucokinase): PMID 19902465, 21321979, 24418032, 23153584, 21031436, 24530694

Compound: Methyltrienolone
